Organism: Homo sapiens
Source: Gene Ontology annotations
Aspect: molecular function
Evidence codes: EXP inferred from experiment; IEA electronic annotation

Genes annotated directly (2):
- IMPA2 (inositol monophosphatase 2): enables, EXP PMID:17068342; IEA
- IMPA1 (inositol monophosphatase 1): enables, EXP PMID:17068342; IEA

GO term: glycerol-2-phosphatase activity
Catalysis of the reaction: glycerol 2-phosphate + H2O = glycerol + phosphate.
Identifier: GO:0047954
Parent terms: is a phosphatase activity
